Organism: Homo sapiens
Source: SynGO

Annotated genes (3):
- PRKN (parkin RBR E3 ubiquitin protein ligase): PMID 29311685 (intacttissue, nonneuron, wb, ip, voltammetry, rnai, overexpression)
- PLEKHG5 (pleckstrin homology and RhoGEF domain containing G5): PMID 29084947 (intacttissue, cultneuron, em, confocal, wffluo, generic, knockout)
- RAB26 (RAB26, member RAS oncogene family): PMID 29084947 (cultneuron, confocal, wffluo, generic, overexpression, antibody)

Synaptic term: regulation protein catabolic process at presynapse
GO term: GO:0140251
